Organism: Bos taurus
Source: Gene Ontology annotations
Aspect: molecular function
Evidence codes: EXP inferred from experiment; IBA biological aspect of ancestor; IEA electronic annotation; ISS sequence or structural similarity; TAS traceable author statement

Genes annotated directly (9):
- CLK3: enables, IBA; IEA
- CLK1: enables, IBA; IEA
- IGF1R (insulin like growth factor 1 receptor): enables, IEA; ISS
- EIF2AK3: enables, ISS
- CLK4: enables, IBA; IEA
- FYN: enables, EXP PMID:10930415; IEA; ISS
- SRC: enables, TAS; IEA
- TNK2: enables, IEA; ISS; IBA
- CSK: enables, IEA; ISS

Genes annotated directly: enables, IEA; IBA (4):
ABL1 FER SYK ZAP70

Genes annotated directly: enables, IEA (90):
ABL2 ALK AXL BAZ1B BLK BMX BTK CSF1R DDR1 DDR2 DSTYK DYRK2 EGFR EPHA1 EPHA2 EPHA3 EPHA4 EPHA5 EPHA6 EPHA7 EPHA8 EPHB1 EPHB2 EPHB3 EPHB4
ERBB2 ERBB3 ERBB4 FES FGFR1 FGFR2 FGFR3 FGFR4 FGR FLT1 FLT3 FLT4 FRK HCK INSR INSRR ITK JAK1 JAK2 JAK3 KDR KIT LCK LMTK1 LMTK2
LMTK3 LYN MAP2K6 MATK MERTK MET MST1R MTOR MUSK NEK10 NTRK1 NTRK2 NTRK3 PDGFRA PDGFRB PEAK1 PRAG1 PTK2 PTK2B PTK6 PTK7 RET RIPK2 ROR1 ROR2
ROS1 RYK SRMS STYK1 TEC TEK TESK1 TESK2 TIE1 TNK1 TP53RK TXK TYK2 TYRO3 YES1

Genes annotated directly: enables, IBA (5):
- HIPK2
- HIPK4
- CLK2
- HIPK1
- HIPK3

Further genes annotated to more specific terms (13):
- DYRK1A
- EFEMP1 (EGF containing fibulin extracellular matrix protein 1)
- EPHA10 (EPH receptor A10)
- EPHB6 (EPH receptor B6)
- FGFRL1 (fibroblast growth factor receptor like 1)
- HMCN1 (hemicentin 1)
- MELK
- NRP1 (neuropilin 1)
- NRP2 (neuropilin 2)
- PDGFRL (platelet derived growth factor receptor like)
- PKDCC
- WEE1
- WEE2

GO term: protein tyrosine kinase activity
Catalysis of the reaction: ATP + a protein tyrosine = ADP + protein tyrosine phosphate.
Identifier: GO:0004713
Synonyms: protein-tyrosine kinase activity
Parent terms: is a protein kinase activity
Child terms with annotated genes: transmembrane receptor protein tyrosine kinase activity (56); non-membrane spanning protein tyrosine kinase activity (43); histone H3Y41 kinase activity (1); histone H2AXY142 kinase activity (1)
